Disease: congenital heart defects, dysmorphic facial features, and intellectual developmental disorder
Species: Homo sapiens
Database: GenCC gene-disease validity submissions
Identifier: MONDO:0044302

Genes (1):
- CDK13 (cyclin dependent kinase 13): strong (autosomal dominant, Illumina) PMID:22547058 PMID:27479907; strong (autosomal dominant, Labcorp Genetics (formerly Invitae)) PMID:27479907 PMID:28554332; definitive (autosomal dominant, G2P) PMID:27479907 PMID:28807008; supportive (autosomal dominant, Orphanet) PMID:35063350
